calcium, potassium:sodium antiporter activity
Canis lupus familiaris, Gene Ontology annotations

Enables the transfer of a solute or solutes from one side of a membrane to the other according to the reaction: Ca2+(in) + K+(in) + Na+(out) = Ca2+(out) + K+(out) + Na+(in).

Identifier: GO:0008273
Parent terms: is a calcium:sodium antiporter activity; is a solute:potassium antiporter activity
Aspect: molecular function
Evidence codes: IBA biological aspect of ancestor; IEA electronic annotation

Genes annotated directly (1):
- SLC24A1 (solute carrier family 24 member 1): enables, IEA

Genes annotated directly: enables, IBA; IEA (4):
SLC24A2, SLC24A4, SLC24A3, SLC24A5
